SCC-25
Homo sapiens, Harmonizome dataset COSMIC Cell Line Gene Mutation Profiles

Human squamous cell carcinoma cell line; established from the biopsy of a squamous cell carcinoma of the tongue of a 70-year-old man. (BRENDA Tissue and Enzyme Source Ontology, BTO_0003774)

Set type: cell line
Association: gene-cell line associations by mutation of gene in cell line
Measurement: gene mutation by data aggregation

Genes (258):
A1BG, ABHD16B, ACACA, ACADM, ACO2, ADAM12, ADAMTSL2, ADGRF1, ADGRV1, ADRA1A, ALPL, AMY1A, ANK3, ARHGAP36, ARHGEF6, ASPG, ATF7, ATL1, ATP13A5, ATP2C2, ATP8B1, ATXN2, B3GNT4, B4GALNT1, BCHE,
BDP1, BIRC6, BRSK2, BTBD10, CACNG1, CAPN11, CARD11, CDHR3, CDRT15L2, CELA2A, CELSR1, CENPT, CEP89, CHRM2, CHURC1, CLASP1, CNTNAP4, COL20A1, COL4A4, CPNE3, CRIPAK, CRNKL1, CSMD3, CTNND2, CUL9,
CWC22, CXXC1, CYP24A1, DAW1, DAXX, DBX2, DCBLD2, DDX54, DDX60L, DENND1A, DGKB, DIP2C, DIS3L, DMBT1, DMXL2, ECHDC1, ECM1, EEF1B2, EEF2K, EML1, ENTREP2, EPG5, EPHA8, EPHB3, EXOC6,
EYS, F2R, FAM111A, FAM133A, FAM20C, FBLN7, FMN1, FOSL2, FOXD4L1, FOXRED2, FUBP3, FUCA2, GALE, GCN1, GDAP1L1, GLDC, GNE, GOLGA8J, GOLGB1, GPRASP3, GSDMC, HPR, HPS5, IL18RAP, INO80D,
INS, INS-IGF2, IZUMO1, JMJD7-PLA2G4B, JOSD1, KAT5, KCNB2, KCNH4, KCNN3, KCNV1, KDELR3, KIAA1671, KMT2D, KRT76, LAMB1, LDB3, LRP4, LTK, MAG, MAGEB2, MAP1A, MAP1S, MAP7D2, MARCHF7, MC5R,
MCUB, MDH2, MDN1, MED25, MEGF8, MGAT5B, MKI67, MPHOSPH8, MPST, MTMR12, MUC2, MUC4, MYLIP, MYO1G, MYT1L, NARF, NBAS, NBPF10, NEK4, NEMP1, NEURL4, NLRP8, NNT, NOVA1, NSUN5P1,
NVL, NWD1, OR2G6, OR4C12, OR4D1, OR56B1, OR7G1, P2RY13, PAPPA2, PARP4, PAXBP1, PCDH12, PCDHB10, PGA4, PGA5, PGLYRP2, PHF2, PIK3AP1, PKD1, PLCB1, PLEKHA6, PLEKHG4B, PLPBP, PMPCB, POTEH,
PPIE, PPP1R3A, PPP2R2D, PRR15, PRRC2A, PTCD1, PTPRJ, RADIL, RANBP2, RAPGEF6, RBBP4, RBBP6, RUNX1T1, SACK1A, SAP30BP, SCAF1, SCN2A, SEC16B, SEC23A, SH2D4A, SIGLEC10, SIGLEC12, SLC25A41, SLC25A47, SLC26A7,
SLC48A1, SLC60A1, SLIT3, SLITRK3, SMOX, SNRNP200, SP4, SPATA18, SPICE1, SPNS1, STIM1, SUCLA2, SVEP1, TCF3, TENM2, TENT4B, TGOLN2, TLK2, TMEM214, TMEM9, TP53, TP53BP2, TRMT2A, TRPM3, TSPAN10,
TTC29, TTN, TUBGCP2, UBN2, UNC45B, USP43, VAV3, VNN1, VPS18, VWA5B2, WARS2, WDR24, WDR35, WDR76, WDR81, WEE1, WFS1, ZBTB10, ZBTB14, ZBTB7C, ZDHHC5, ZDHHC6, ZFPM2, ZMAT1, ZMIZ2,
ZNF609, ZNF682, ZNF699, ZNF716, ZNF740, ZNF749, ZNF814, ZSCAN20
